Organism: Mus musculus
Source: MSigDB 2026.2.Mm, GO biological process

Members (57):
Adcy10, Adnp, Anapc2, Apoe, Arhgap32, Bmpr2, Cdh2, Cdh4, Cdkl5, Ctnnd2, Cxcl12, Cyfip1, Dbn1, Disc1, Dscam, Eif2b2, Eif4g2, Ep300, Fn1, Fxn, Gdi1, Golga4, Gsk3b, Ilk, Islr,
Islr2, Jup, L1cam, Limk1, Lrp1, Macf1, Map1b, Map3k13, Mapt, Megf8, Myo5b, Ndel1, Ngf, Nrp1, Ntn1, Ntrk3, Pafah1b1, Pak1, Pou4f2, Rufy3, Sema5a, Sema7a, Shtn1, Smurf1, Srf,
Tnfrsf12a, Trpc5, Trpv2, Twf2, Vegfa, Vim, Zfyve27

Gene set: GOBP_POSITIVE_REGULATION_OF_AXON_EXTENSION
positive regulation of axon extension
Exact source: GO:0045773
